Bacterial Dihydrofolate reductase (Bact DHFR)
Therapeutic Target Database, clinical trial target

Gene: Bact DHFR
Synonyms: Bact Dihydrofolate reductase
EC number: EC 1.5.1.3
Function: Key enzyme in folate metabolism. Catalyzes an essential reaction for de novo glycine and purine synthesis, and for DNA precursor synthesis.

Drugs by highest clinical status
Phase 3: Iclaprim (modulator)
Terminated: AR-709 (modulator); Epiroprim (modulator); DIAVERIDINE (modulator)
